Organism: Mus musculus
Source: miEAA, miRBase Cluster precursor

microRNAs (2):
- mmu-mir-1894
- mmu-mir-877

microRNA set: chr17 35917889 35960814
